hormone metabolic process
Caenorhabditis elegans, Gene Ontology annotations

The chemical reactions and pathways involving any hormone, naturally occurring substances secreted by specialized cells that affects the metabolism or behavior of other cells possessing functional receptors for the hormone.

Identifier: GO:0042445
Synonyms: hormone metabolism
Parent terms: is a metabolic process; is a regulation of hormone levels
Child terms with annotated genes: androgen metabolic process (2); estrogen metabolic process (4); peptide hormone processing (2); hormone biosynthetic process (11); retinol metabolic process (3); pheromone metabolic process (8)
Aspect: biological process
Evidence codes: IMP mutant phenotype

Genes annotated directly (1):
- let-767 (Very-long-chain 3-oxooacyl-coA reductase let-767): involved in, IMP PMID:12905072

Further genes annotated to more specific terms (19):
- acox-1.3 (Acyl-coenzyme A oxidase acox-1.3)
- fdps-1 (Farnesyl pyrophosphate synthase)
- kpc-1 (Furin-like protease kpc-1)
- B0524.2 (PNPLA domain-containing protein)
- acox-1.1 (Acyl-coenzyme A oxidase acox-1.1)
- dhs-4 (Short-chain dehydrogenase/reductase 3)
- dhs-28 (Ketoreductase domain-containing protein)
- dhs-25 ((3R)-3-hydroxyacyl-CoA dehydrogenase)
- daf-22 (Non-specific lipid-transfer protein-like 2)
- ZK1251.3 (3-oxo-5alpha-steroid 4-dehydrogenase (NADP(+)))
- acox-1.4 (Acyl-coenzyme A oxidase acox-1.4)
- ard-1 (3-hydroxyacyl-CoA dehydrogenase;3-hydroxyacyl-CoA dehydrogenase type-2)
- acox-1.5 (putative acyl-coenzyme A oxidase acox-1.5)
- egl-3 (Neuroendocrine convertase 2)
- D1054.1 (PNPLA domain-containing protein)
- srdf-2.2 (3-oxo-5alpha-steroid 4-dehydrogenase (NADP(+)))
- coq-1 (All trans-polyprenyl-diphosphate synthase PDSS1)
- srdf-2.1 (3-oxo-5alpha-steroid 4-dehydrogenase (NADP(+)))
- dhs-11 ((3R)-3-hydroxyacyl-CoA dehydrogenase;Estradiol 17-beta-dehydrogenase 8-like)
